# CORO7

Organism: Homo sapiens
Source: miEAA, NPInter mature

microRNAs (27):
hsa-miR-130a-3p hsa-miR-130b-3p hsa-miR-142-3p hsa-miR-15b-5p hsa-miR-16-1-3p hsa-miR-181b-3p hsa-miR-195-3p hsa-miR-296-3p hsa-miR-335-3p hsa-miR-340-5p hsa-miR-34a-3p hsa-miR-34c-5p hsa-miR-370-3p hsa-miR-374c-5p hsa-miR-375-3p hsa-miR-382-5p hsa-miR-384 hsa-miR-423-5p hsa-miR-424-5p hsa-miR-4262 hsa-miR-449a hsa-miR-449b-3p hsa-miR-488-3p hsa-miR-497-3p hsa-miR-503-3p
hsa-miR-5590-3p hsa-miR-655-3p
